Fusarium lateritium: curated Gene Ontology annotations
Source: UniProt-GOA
Evidence codes: EXP inferred from experiment

cyanide hydratase activity (molecular function, GO:0030196)
- chy1 (Cyanide hydratase): enables, EXP PMID:8409923
